Diverticulum
Homo sapiens, Harmonizome dataset DisGeNET Gene-Phenotype Associations

Link: https://www.disgenet.org/browser/0/1/0/C0012817
Set type: phenotype
Association: gene-phenotype associations curated from genetic association studies
Measurement: genetic association by data aggregation from genome-wide association and other genetic association studies

Genes (12):
SST FOLH1 EGFR TGFBR1 TNF PPY POU3F4 NPHP1 SERPINA1 GDNF FOXA2 ONECUT1
